MYT1 (myelin transcription factor 1)
Homo sapiens, ChEA3 tissue library, fibroblast

Content: genes co-expressed with the factor in samples of this tissue

Co-expressed genes (300):
CTAGE16P, SLC4A1APP2, ABCD1P2, NXF2B, RP11-506B6.5, RP11-745I13.1, RPS27P16, FAM187B2P, MAGEB1, RFPL3, TSPO2, OR13A1, RP11-342M1.6, RP11-746P2.3, CTC-499B15.1, PRR35, PPP1R2C, NENFP1, TMEM82, RPL7P43, CTD-2272D18.2, RP11-104H15.12, FMO10P, SLC2A7, SLC20A1P3,
PNPT1P2, C16orf78, RP11-434H6.2, USP17L27, USP17L28, USP17L29, USP17L30, RP11-626K17.5, TRPV5, OR5T3, MARK2P13, HDGFL1, OR8A2P, OPN1MW3, LIPT1P1, FATE1, KLK15, MTND3P13, MTND1P28, AC005255.6, AC018880.1, RP11-534P19.1, RP11-88L20.1, IFNA16, SCGN,
AKAP4, AC092638.1, SPATA31A6, RP11-501H19.2, OR10G6, NIP7P1, RP11-746P2.6, GARIN3, OR5M3, SPO11, ANKRD66, OR5AC4P, SLC34A1, DNAJB8, OR2T6, MTND5P35, GLUD1P9, OR5BB1P, NPAP1P6, TCP11X2, MED15P8, OR4F7P, RP11-468N14.5, AP000403.3, RP11-768G3.1,
AC136352.1, RPL32P35, SPATA31D4, BX842568.2, UGT2B29P, HIRAP1, NDUFS5P4, RP11-170L3.7, AC093063.2, CLUHP11, C1QL1P1, PIGPP4, MTND4P5, FTHL17, RP11-179G8.1, RP11-182E14.1, OR51L1, RP11-16P20.2, FAM24A, RP11-282M24.1, GFRA4, HORMAD2, RP11-399F4.1, PRAMEF22, SAGE3P,
PABPC1P8, OR14C36, PAWRP1, LONRF2P2, CD164L2, RP11-334E6.4, GOLGA8EP, BNIP3P41, CARTPT, OR6C75, OR7G2, POM121L3P, APCS, ZNF646P1, OR1M1, RP11-589N15.1, OR2G6, RP11-216N14.10, SPATA31D3, THEMIS3P, LYZL2, PASD1, OR4Q1P, UBTFL1, RP11-50I19.1,
RP11-126O22.9, RP11-358N4.6, IFNL3, OR1I1, LA16C-60G3.6, FAM166AP6, OR11H2, PRAMEF34P, FAM47A, SLC22A12, RP11-380D15.2, TRAV3, IRF5P1, NCR2, RP11-366M4.19, SLC10A2, LYPLA1P1, RP4-591B8.3, MTND4P27, POTEA, OR2AP1, AC090954.5, IL17A, CCR2, RP11-402P6.2,
KRT125P, ADAM2, LCN8, EI24P3, GTF2F2P2, STRCP1, P2RY10BP, OR52N3P, RPSAP68, TRIM60P13, RNF152P1, MTND2P18, FABP3P2, RP3-431A14.4, RP11-815J4.5, GPR42, PPIAP17, NPAP1P4, OR6B3, RP11-59D5__B.3, RP11-548K12.5, MGAM2, VN2R3P, OTP, AVPR2,
FMR1NB, HSD3BP2, KRT18P50, ACTL9, SIGLEC12, VN2R1P, PRAMEF15, RP11-692E14.1, RP11-41L14.1, GUCY2F, CATSPER4, GRAMD4P2, FABP9, SPATA31F2P, RP11-104C4.2, KRTAP10-7, SPRR2B, OR51I2, AGR3, OR6C3, GAS2L1P1, ELOA3DP, RP11-457I16.4, CROCCP1, C19orf38,
BRS3, RP11-339F13.2, ITIH6, SPZ1, RP3-477O4.5, ZNF541, RP11-314A15.3, SUPT20HL2, TMEM174, TMPRSS11GP, TRIM60P15, RARRES2P1, TLK1P1, CRP, CTD-2501O3.2, PARVG, OR4K15, CICP5, CTD-2014B16.1, CICP13, KRTAP9-12P, OR2AG1, VWC2L, PPP1R26P3, LILRA1,
RP11-216N14.5, LGALS9B, POM121L1P, IL17REL, RP11-344N17.9, AC018892.9, FOXD4L6, BPIFA4P, C11orf40, KNCN, OR1J4, RP11-131O15.2, RP11-433P17.1, DUX4L34, PDHA2, GRK1, MAPK6P4, DUX4L18, MTCYBP21, RAB28P2, KYNUP2, CTD-2649C14.1, RP11-64C12.7, ENPP7P11, RP11-486O13.5,
HK3, AC013444.1, P2RY10, UMOD, RPSAP34, DUX4L28, OR5B19P, MIOXP1, ZSWIM5P3, LACTBL1, BPIFB6, ETV3L, LPA, SBF1P1, ENTR1P1, ACY3, RP11-10G15.4, APOA5, OR5BK1P, TRIM49B, HMGCLL1, RP11-480D4.4, OR52N4, AFM, CRISP1,
PRSS30P, GOLGA8H, CST9, CTD-2613O8.1, GS1-111G14.1, DUX4L33, CYP2C19, ZNF804B, TRIM53AP, TLR12P, MS4A14, FCGR2C, RP11-88E18.1, RP11-275N1.3, RP11-529A4.15, RP11-338N12.1, CTD-3073N11.7, KRTAP8-3P, DEFB132, OR5BM1P, CNTN2, RP11-30H9.1, WBP1LP11, IGHV3OR16-7, IGKV2OR22-3
